Organism: Schizosaccharomyces pombe
Source: PomBase single-locus phenotype annotations

Genes whose perturbation gives this phenotype (3):
- leu1 (3-isopropylmalate dehydrogenase): leu1-32 (amino_acid_mutation, Not assayed or wild type, Western blot assay) PMID:39705284
- psk1 (serine/threonine protein kinase S6K family Psk1): psk1delta (deletion, Western blot assay) PMID:39705284
- tor2 (TORC1 serine/threonine protein kinase Tor2): tor2-S1837E (amino_acid_mutation, Not assayed or wild type, Western blot assay) PMID:39705284

Phenotype: decreased protein phosphorylation during mating
A cellular process phenotype observed in a mating cell in which the phosphorylation of one or more specific proteins, or of specific protein sites, occurs to a lower extent than normal.
Identifier: FYPO:0008411
Parent terms: is a abnormal protein phosphorylation
